Organism: Xenopus tropicalis
Source: Alliance of Genome Resources disease annotations
Evidence codes: IEA electronic annotation

Associated genes (1):
- maf (v-maf avian musculoaponeurotic fibrosarcoma oncogene homolog): implicated via orthology, IEA based on MAF (Hsa), Maf (Mmu)

Disease: cataract 21 multiple types
A cataract that has material basis in heterozygous mutation in the MAF gene on chromosome 16q23.
Identifier: DOID:0110256
Synonyms: cataract 21 multiple types, with or without microcornea; CCA4; congenital cataract, cerulean type, 4; CTRCT21; pulverulent cataract, juvenile-onset
Parent terms: is a autosomal dominant disease; is a cataract
